# Aplasia/Hypoplasia of the earlobes

Organism: Homo sapiens
Source: Human Phenotype Ontology gene annotations

Absence or underdevelopment of the ear lobes.

Genes with this phenotype in their diseases (8):
- HBA2 (hemoglobin subunit alpha 2): Alpha-thalassemia-intellectual disability syndrome linked to chromosome 16 (ORPHA:98791, frequent)
- CHD7 (chromodomain helicase DNA binding protein 7): CHARGE syndrome (ORPHA:138, very frequent)
- PCNT (pericentrin): Microcephalic osteodysplastic primordial dwarfism type II (ORPHA:2637, very frequent)
- VPS13B (vacuolar protein sorting 13 homolog B): Cohen syndrome (ORPHA:193, occasional)
- SEMA3E (semaphorin 3E): CHARGE syndrome (ORPHA:138, very frequent)
- FGFR2 (fibroblast growth factor receptor 2): Cutis gyrata-acanthosis nigricans-craniosynostosis syndrome (ORPHA:1555, very frequent)
- FLI1 (Fli-1 proto-oncogene, ETS transcription factor): Jacobsen syndrome (ORPHA:2308, frequent)
- HBA1 (hemoglobin subunit alpha 1): Alpha-thalassemia-intellectual disability syndrome linked to chromosome 16 (ORPHA:98791, frequent)

Further genes annotated to more specific terms (55):
ABHD5, AHDC1, AMOTL1, ARVCF, ATR, ATRIP, B4GALT7, CDC6, CENPE, CEP152, CEP295, CEP63, COL2A1, COL3A1, COMT, CPAP, CREBBP, DNA2, EBF3, EP300, ESCO2, FIG4, FN1, GP1BB, HIRA,
HMX1, HNRNPH1, HYAL2, JMJD1C, KAT6A, KCTD1, KMT2B, MED16, NIN, NSMCE2, NUP85, PLK4, POLR3A, PTPRF, RBBP8, RBM10, RNU4-2, RNU5B-1, RREB1, SCARF2, SEC24C, SLC35C1, SMAD4, SMS, TBX1,
TRAIP, UFD1, ZMYM2, ZNF407, ZSCAN10

Identifier: HP:0009906
Synonyms: Absent/small ear lobes; Absent/underdeveloped ear lobes
Parent terms: is a Abnormal earlobe morphology
Child terms with annotated genes: Small earlobe (33); Absent earlobe (24)
